Organism: Rattus norvegicus
Source: Rat Genome Database disease ontology annotations
Evidence codes: ISO sequence orthology

Genes annotated directly (2):
- Aagab (alpha- and gamma-adaptin binding protein): ISO from ClinVar
- Il6 (interleukin 6): ISO from CTD PMID:16372246

Further genes annotated to more specific terms (9):
Cldn9, Diaph1, Dicer1, Foxi1, Kcnj10, Otof, Pten, Slc26a4, Tg

Disease: nodular goiter
An enlarged THYROID GLAND containing multiple nodules (THYROID NODULE), usually resulting from recurrent thyroid HYPERPLASIA and involution over many years to produce the irregular enlargement. Multinodular goiters may be nontoxic or may induce THYROTOXICOSIS.
Identifier: DOID:13197
Synonyms: Nodular Goiters; nodular goitre
Parent terms: is a goiter
Child terms with annotated genes: multinodular goiter (3); Pendred syndrome (6)
